# SMNDC1

Organism: Homo sapiens
Source: miEAA, miRTarBase mature

microRNAs (28):
- hsa-miR-4261
- hsa-miR-875-3p
- hsa-miR-21-5p
- hsa-miR-580-5p
- hsa-miR-205-5p
- hsa-miR-4504
- hsa-miR-758-3p
- hsa-miR-26b-5p
- hsa-miR-578
- hsa-miR-542-3p
- hsa-miR-4775
- hsa-miR-329-3p
- hsa-miR-222-5p
- hsa-miR-6808-3p
- hsa-miR-4289
- hsa-miR-3614-3p
- hsa-miR-16-1-3p
- hsa-miR-506-5p
- hsa-miR-6074
- hsa-miR-8485
- hsa-miR-6853-3p
- hsa-miR-1272
- hsa-miR-1206
- hsa-miR-4312
- hsa-miR-581
- hsa-miR-892c-5p
- hsa-miR-630
- hsa-miR-362-3p
